Gene set: DNA Replication WP192
Species: Caenorhabditis elegans
Database: WormEnrichr library WikiPathways 2018
Set type: genes taking part in a curated pathway

Genes (24):
- cdc-6 (Cell division control protein)
- div-1 (DNA polymerase alpha subunit B)
- evl-18 (Cell division control protein 45 homolog)
- F44B9.8 (putative replication factor C subunit 5)
- mcm-10 (Protein MCM10 homolog)
- mcm-2 (DNA replication licensing factor MCM2)
- mcm-3 (DNA replication licensing factor MCM3)
- mcm-4 (DNA replication licensing factor mcm-4)
- mcm-5 (DNA replication licensing factor mcm-5)
- mcm-6 (DNA replication licensing factor mcm-6)
- mcm-7 (DNA replication licensing factor MCM7)
- orc-1 (Origin recognition complex subunit 1)
- orc-2 (Origin recognition complex subunit 2)
- pola-1 (DNA polymerase)
- pold-1 (DNA polymerase delta catalytic subunit)
- pole-1 (DNA polymerase epsilon catalytic subunit)
- pole-2 (putative DNA polymerase epsilon subunit 2)
- pri-1 (DNA primase small subunit)
- pri-2 (DNA primase large subunit)
- rfc-1 (Replication factor C subunit 1)
- rfc-2 (Replication factor C subunit 2)
- rfc-3 (Replication factor C subunit 3)
- ubq-1 (Ubiquitin-related)
- ubq-2 (Ubiquitin)
